Organism: Mus musculus
Source: miEAA, miRWalk GO mature

microRNAs (3):
- mmu-miR-758-3p
- mmu-miR-223-3p
- mmu-miR-142a-3p

microRNA set: GO0051971 positive regulation of transmission of nerve impulse
